# L-glutamate transmembrane transporter activity

Organism: Arabidopsis thaliana
Source: Gene Ontology annotations
Aspect: molecular function
Evidence codes: IBA biological aspect of ancestor; IDA direct assay; IMP mutant phenotype

Enables the transfer of L-glutamate from one side of a membrane to the other. L-glutamate is the anion of 2-aminopentanedioic acid.

Genes annotated directly (8):
- AAP1 (amino acid permease 1): enables, IMP PMID:25005136
- AAT1 (amino acid transporter 1): enables, IDA PMID:15377779; IDA PMID:8618839
- AT3G01760 (Transmembrane amino acid transporter family protein): enables, IMP PMID:25005136
- BAT1: enables, IDA PMID:19199104; IBA
- CAT5 (cationic amino acid transporter 5): enables, IDA PMID:15377779
- DIT2.1 (dicarboxylate transport 2.1): enables, IDA PMID:12154133; IBA
- DiT2.2 (dicarboxylate transporter 2.2): enables, IBA
- UMAMIT44 (nodulin MtN21 /EamA-like transporter family protein): enables, IDA PMID:38092462

Identifier: GO:0005313
Parent terms: is a dicarboxylic acid transmembrane transporter activity; is a acidic amino acid transmembrane transporter activity; is a L-amino acid transmembrane transporter activity
